GO term: positive regulation of clathrin coat assembly
Species: Macaca mulatta
Database: Gene Ontology annotations
Description: Any process that activates or increases the frequency, rate or extent of clathrin coat assembly.
Identifier: GO:1905445
Synonyms: positive regulation of clathrin cage assembly; up regulation of clathrin cage assembly; up regulation of clathrin coat assembly; up-regulation of clathrin cage assembly; up-regulation of clathrin coat assembly; upregulation of clathrin cage assembly
Parent terms: is a positive regulation of protein-containing complex assembly; is a regulation of clathrin coat assembly
Regulates: positively regulates clathrin coat assembly
Aspect: biological process
Evidence codes: IEA electronic annotation

Genes annotated directly (1):
- HIP1R (huntingtin interacting protein 1 related): involved in, IEA
